WP_IL_3_SIGNALING_PATHWAY
Mus musculus, MSigDB 2026.2.Mm, WikiPathways

IL 3 signaling pathway

Exact source: WP373

Members (99):
Ppp2ca Atf2 Pak1 Socs3 Rap1a Tec Foxo1 Prkcb Fes Hras Ptpn6 Jak1 Il3 Bmx Id1 Pik3r2 Stat5a Lck Bcl2 Ptk2 Gsk3a Gata2 Rack1 Birc5 Nfkb1
Prkaca Rac2 Pxn Bad Fyn Creb1 Gata1 Rapgef1 Stat3 Ywhaz Socs2 Crk Fcer2a Bcl2l1 Rac1 Gab2 Mapk14 Hck Akt1 Sos1 Cdc42 Csf2rb Spi1 Cbl Mapk9
Ptpn11 Stat1 Mapkapk2 Selp Lyn Map2k1 Mmp9 Il3ra Matk Raf1 Bax Rara Ywhab Pik3ca Mmp2 Syk Shc1 Slc2a1 Gab1 Stat5b Inpp5d Mapk8 Bcl2l11 Tyk2 Stat6
Kras Grb2 Pik3cd Mapk3 Rps6kb2 Pik3r1 Atf1 Mapk1 Prkca Mapk7 Cish Jak2 Kcnip3 Chek1 Rxra Tnfrsf1b Vcl Vav1 Crkl Gsk3b Mras Dnm1 Hspb1 Src
